Gene group: Kinesins (KIF)
Species: Drosophila melanogaster
Database: FlyBase gene groups
Identifier: FBgg0000190
Parent terms: subgroup of Microtubule motors (MMOT)

Members (24):
- cana (CENP-ana)
- cmet (CENP-meta)
- cos (costa)
- Khc (Kinesin heavy chain)
- Khc-73 (Kinesin heavy chain 73)
- Kif19A (Kinesin family member 19A)
- Kif3C (Kinesin family member 3C)
- Klp10A (Kinesin-like protein at 10A)
- Klp31E (Kinesin-like protein at 31E)
- Klp3A (Kinesin-like protein at 3A)
- Klp54D (Kinesin-like protein at 54D)
- Klp59C (Kinesin-like protein at 59C)
- Klp59D (Kinesin-like protein at 59D)
- Klp61F (Kinesin-like protein at 61F)
- Klp64D (Kinesin-like protein at 64D)
- Klp67A (Kinesin-like protein at 67A)
- Klp68D (Kinesin-like protein at 68D)
- Klp98A (Kinesin-like protein at 98A)
- ncd (non-claret disjunctional)
- neb (nebbish)
- nod (no distributive disjunction)
- pav (pavarotti)
- sub (subito)
- unc-104 (uncoordinated-104)
